Organism: Homo sapiens
Source: Enrichr library Rare Diseases AutoRIF ARCHS4 Predictions
Set type: genes associated with a disease
Resource: https://amp.pharm.mssm.edu/geneshot/

Genes (200):
ACSL1 ADA2 ADAM8 ADGRE2 ADGRE5 ADORA2A ALOX5 AMPD3 AOAH AP5B1 APOBR AQP9 ARAP1 ARHGAP27 ARRB2 BCL3 BCL6 C2 C3AR1 C5AR1 CCR1 CCR5 CCRL2 CD14 CD274
CD300LB CD4 CD68 CEBPB CFP CHST15 CLEC4E CPPED1 CREG1 CSF1R CSF2RB CTSS CTSZ CXCL16 CXCL3 CYBA CYBB CYP4F3 CYTH4 DHX58 DOK3 EFHD2 EHBP1L1 EHD1 ELF4
ELL EMILIN2 FCER1G FCGRT FERMT3 FGR FMNL1 FPR1 FPR2 GBP2 GK GMIP GPR132 GPR84 GPSM3 GRAMD1A GRN HCK HCLS1 HELZ2 HK3 HLA-A HLA-B HLA-E ICAM1
IER3 IFI30 IFNGR2 IGF2R IL10RA IL17RA IL1B IL1RN IL6R IRAK2 IRF1 IRF5 ITGAM ITGAX LAPTM5 LCP1 LCP2 LGALS9 LILRA3 LILRA6 LILRB1 LILRB2 LILRB3 LILRB4 LITAF
LRRC25 LYN MAN2B1 MAP2K3 MAPKAPK2 MGAT1 MMP19 MPEG1 MSC MX2 MYO1F MYO1G MYO9B NADK NAMPT NCF1 NCF1B NCF1C NCF2 NCF4 NFAM1 NFKB1 NFKB2 NFKBIE NINJ1
NOD2 NPL OGFR OSCAR PFKFB3 PIK3AP1 PIK3R5 PILRA PLAUR PLCB2 PLEK PLEKHO1 PLEKHO2 PPP1R18 PRKCD PSAP PTAFR RAB7B RELB RELT RHOG RIN3 RNF149 RNF19B RPS6KA1
SBNO2 SECTM1 SIGLEC1 SIGLEC14 SIGLEC5 SIGLEC9 SIRPA SIRPB1 SIRPB2 SLAMF7 SLC11A1 SLC15A3 SLC2A6 SLC43A2 SMAP2 SOCS3 SOD2 SPHK1 SPI1 SQOR STAT6 STK40 STX11 STXBP2 TAP1
TBXAS1 TCIRG1 TGFB1 THEMIS2 TICAM1 TLR2 TLR4 TLR8 TMEM127 TNFAIP2 TNFRSF14 TNFRSF1B TNIP1 TOM1 TRAF1 TREM1 TRIM25 TYMP TYROBP UNC93B1 VASP VAV1 VSIR WAS ZC3H12A

Gene set: Myeloperoxidase deficiency
